Gene set: H3K79me2_mammary epithelial cell_hg19_1 (part 1 of 2)
Species: Homo sapiens
Database: Harmonizome dataset ENCODE Histone Modification Site Profiles
Set type: histone modification site profile
Association: gene-histone modification site profile associations by modification of histone near gene in cell line
Measurement: histone DNA-binding by ChIP-seq

Genes (3816):
TMEM95, ZNF266, RNF115, ASNS, SCARNA15, SNHG32, NOX5, ZNF615, IMPA1, CENPM, MIR658, FDXR, PI4KB, KLHL24, MAP2K5, H2BC15, NIT1, GTF2E1, GLMP, RPL7, SBDSP1, MIR137, SNORD50A, VPS26B, TRIP10,
UTP20, PUS7L, GUSBP4, ALAS1, ARFIP2, DXO, AP5S1, EXD3, TNFRSF14, SLC39A1, UFL1, ASH2L, SNORD1B, ARHGEF3, CLCN5, GATB, COMMD10, NOP56, GLA, RFC4, PMS1, RBFA, TMEM18, BCKDHB, BLOC1S5-TXNDC5,
TMEM128, FLYWCH1, ZNF100, GNAS-AS1, TBCC, DNAJB9, QTRT1, NUMBL, KCNAB2, RRP36, MIR3648-1, RABAC1, ZFTA, SUPT4H1, SNORA70, FBXW9, YIPF1, MIR4683, ZNF579, FITM2, PPP6R2, AOC2, PLEKHH1, MGLL, ETFDH,
PDE4DIP, ZNF169, C16orf95, SMARCAL1, MIR3925, MIR4284, SFI1, COMMD8, ARL2BP, BRD3OS, RHOJ, KIF3B, NDUFB5, PLA2G15, BLTP1, MIR4762, MCM2, MIR4731, MIR125A, CST3, SVBP, HERC2, ATP6V0A1, HPS5, HS3ST3B1,
ZNF772, SERTAD4, CDIPT, MAP1S, BLZF1, ANKRD49, GPSM1, RPL23AP7, ECHDC3, RPS11, DTX3L, CHMP4A, CBX3, ARL10, VKORC1L1, FANCB, WDR76, ZXDA, DNAJC30, METTL17, DDX27, CKAP2L, CREBRF, SOD2, INO80E,
APH1A, CXCL3, GLOD4, POLD4, GRIPAP1, NOC4L, NEIL2, TSFM, ZDHHC18, GTF3C3, ASB16-AS1, ZSCAN22, TMSB10, CZIB, DEPP1, RPUSD1, PPCS, UFC1, DGKA, THOC3, PODNL1, EHD3, ADAMTS1, HMGN2, PDZD7,
CEP135, GUSBP11, MRPL50, TYW3, IGF2BP3, CCNL2, ZNF845, RPP40, NDUFAF1, NXNL2, ADI1, GPR108, CSF2, LMLN, ZFP64, CCDC167, LOC100128398, KREMEN1, GDAP2, PSMC4, HSPBAP1, LTB4R, IFT43, C4orf36, NSA2,
HTATIP2, DHCR7, KIF27, SETD4, SMG8, VPS9D1, LOC100134368, ARHGAP19, SH3GLB2, BRMS1L, RPS23, VDAC3, PPARA, SPC24, TRPT1, TP53, AHI1-DT, ATG16L2, PRXL2C, MT1E, SEPSECS, RPS12, H1-0, HACD1, JMJD8,
ZNF354C, EMG1, ELMOD2, IQCC, GFM2, RPS27, FBXO4, DRG2, ECHS1, FAM174C, LOC100506314, MRPL11, FOXL1, MRI1, MALAT1, TRDMT1, ATAD5, THOC5, CCDC51, COG6, ULK1, HCFC1R1, ZNF45, IGSF8, LIAS,
DCAF11, CBR1, CREB3L4, ADA, BACE1, ZNF37BP, HAS2, RINT1, RRAGA, RPS21, GUSB, BLOC1S1-RDH5, SNORD82, RNF32, SNORA71E, ALG10, HSD17B10, ZNF584, SPIN3, ZSCAN9, L3HYPDH, RPS6, TBC1D7, ASMT, IKBKG,
DZIP1, DUSP7, RBL1, SNORA69, RSRC1, UNKL, MARCHF3, MIR3193, ARL3, CFAP61, POLE3, SYNRG, SEPHS1, GDF11, WDR55, MRPL21, ZNF461, SLC35A4, MAN2B2, MIR183, MBLAC1, TUBA1A, BLNK, CORO1A, TAF1B,
POLR2E, TCP11L2, YEATS4, MYBBP1A, FIGNL1, NR1D1, TRNP1, SMIM8, POLR1E, MIR3656, LOC100130705, MIR1292, PIH1D2, IFITM3, ING5, NFKBIL1, CERCAM, ZNF701, WDR62, FBXO32, DHX30, SNHG9, ADAM15, MIR1248, SNHG5,
SNORA70D, MIR3180-3, SWI5, COPE, L3MBTL2, ZNF671, S100A2, DEPDC7, MIR663A, UNC50, VPS33A, DPY19L3, B4GALT7, CYLD, DENND3, SFN, UBL5, ARV1, TMEM250, INHA, TGIF2-RAB5IF, ZNF77, C12orf43, CSRNP2, METTL27,
SYNPO, OGFOD2, CEP250, ABCE1, MAP3K12, MRPL48, VMA22, BLOC1S3, KLC2, ZNF230, SLC27A3, RNF113A, ENO4, GTF3C1, PRKCSH, ST6GALNAC4, LOC554206, TIMM10, HLCS, SLC25A4, SNX8, HACL2, IL17RC, SMIM29, CAMSAP3,
CEP97, PHPT1, NARS2, PTPN6, TIGD7, USP49, TROAP, ARSA, USP40, SCAI, ALG1, XKR8, ZNF446, S100A10, ZNF483, MAN1B1, DDX12P, MRFAP1, SNORD38B, ARHGAP1, IRAK2, TJP2, RCN2, POP4, FNDC4,
ARL2, GPS1, ZNF41, TMEM204, QDPR, ARMH3, ZNF343, MTMR14, ZNF780A, AHSA1, SLC8B1, THAP10, H2BC21, HSD11B1L, LGALSL, ZNF839, MLH1, CHEK2, PRSS22, FCSK, FBXL20, BBLN, TMEM53, MIR99B, LDAH,
H2AC15, BDH2, ZNF229, GGA3, TAPBPL, SHROOM1, SNORA17A, SNORA17B, AASS, BRME1, RIN1, COG1, PEPD, ZNF140, DPYSL4, LOC148413, ATP5IF1, ATG2B, RASSF9, TTC9, AKR7A2, CYB561D1, SYT1, DORIP1, MCRIP1,
DRC10, NKAPD1, SHPK, RNASET2, NBAS, ST3GAL2, PSPC1, SEPTIN6, NSUN6, EXO1, CCDC28A, YAF2, VAMP1, SGSM2, LZIC, ACY1, TMEM50B, NLRX1, ZNF674, CPS1, UQCRB, MON1A, OTX1, DISP1, USP35,
GNPAT, BRCA1, FAHD2A, E2F8, INTS3, BABAM1, ZC3H14, AFG1L, SNORA28, PBX1, BCAT2, SDC3, RBM43, NHLRC1, ABCF2, ASTE1, ZNF613, CEBPD, INO80B-WBP1, FLJ37035, IFT54, MRPL47, MYPOP, ITPR1, INTS12,
POFUT1, ALOX15B, MGC72080, DNAJC27-AS1, MIR4449, GPHRA, APOO, CEP104, GPATCH1, NFKBIZ, EEF1AKMT1, ANAPC4, DANCR, NBR2, PXK, THEM4, ARID3A, NBR1, C3, PRDM10, KLF11, SNORA13, TTC7B, NPRL3, STAT2,
SLIRP, MRPL17, NAGPA, SDSL, SLC2A8, MACROD1, CACNB3, COX10, ZNF189, CISH, GK5, REX1BD, TMEM14C, PTPN18, SNORD117, LYSMD1, AK9, ANXA8L1, ATG2A, UGGT2, DNASE1L1, CLPP, MIR3180-5, SLC46A1, KRCC1,
BORCS5, BLOC1S4, POLR2H, EEFSEC, GET3, DIMT1, HMGB3, RPL35, ZNF101, CHRNA5, EMSY, OXNAD1, LIPT1, LOC100133091, C1orf210, ZCCHC18, PAICS, ADCY9, GPN3, MIIP, MIR4714, SNX29, PIGO, IFI27L2, SPATA7,
BAHCC1, PILRB, OPA3, RECQL, RMDN1, GOLGA2, NSMCE2, POLR2C, SNORD75, DDX19B, RRP7BP, SNHG7, BAX, EOLA2, IGFL3, SH3BGRL3, PAAF1, MCM5, PRDX5, CCPG1, LINC00685, TNK1, GTF3C6, KCNG1, TMEM35B,
SLC25A5-AS1, POP7, KCTD4, CDK2, PAXX, PSMA7, METTL26, MATCAP1, FOS, LOC728554, EFCAB6, RGS5, CHST7, NUP58, FAM193A, NPHP3, COMMD9, TARS2, POLR2K, SLC27A1, TUFM, MIA-RAB4B, SPHK2, SIRT2, PLOD3,
SNORD59B, ANAPC16, CREM, EPHA1, MIR1539, RBM3, TRIM7, GLI4, MUTYH, UXT, COX15, JUN, CPA4, WDR3, AMDHD2, MIR320E, SPIN2B, ISCA2, FAM117A, SUPT20H, NMNAT1, KAT8, RTL6, SPATA2L, ZNF611,
OAZ3, LINC00526, LOC642846, TCTN3, SUOX, CYB561A3, MPP3, GARIN5A, POLRMT, DENND10P1, MIR424, ARID5A, FSTL3, SCP2, ZNF836, SHFL, SCARNA9L, PIF1, PLD6, MAT2A, PARD6A, SETD6, VIPAS39, GMIP, B3GALNT2,
AARD, ARMC7, NDUFAF5, EPM2AIP1, ARL6IP4, MRPS12, MED23, PARP16, GLT8D2, NPHP3-AS1, GMEB1, SFXN2, TONSL, ACAA2, TDRD3, NOP9, DNAJC24, C1orf198, GIGYF1, ZNF74, DGKQ, MIR3130-1, PIGS, HSPA13, DUS2,
RNFT1, DCLRE1C, EFNA4, DNTTIP1, TPMT, IFT81, USF2, SELENON, OVCA2, MIR22, UNC119, ARMCX1, CARD8, SLC25A20, BBS9, JUND, CRIP2, TXNIP, IFT122, SNORD76, MMS22L, SERINC4, STARD9, DDIT4, CTSV,
EIF1AD, PRKRIP1, NOSIP, KATNIP, ZNF594, PCGF1, LOC645513, LOC150776, NMRAL2P, NAA80, TADA2A, NSMF, ANOS1, POLI, LRCH4, PARP14, FAM216A, MIR4637, NARS1, RFXANK, HDX, YJU2B, RBM15B, ARF5, HOXB2,
SLC1A4, TMEM160, ZNF607, MIR3146, MTIF2, TMTC2, PIGF, RPL28, MAPK7, PPP4R4, ZNF525, MIR4531, ZNF14, KLHDC4, SPATA20, H2AJ, DHRS13, KCTD6, BLOC1S1, SLC67A2, REEP4, CCN1, ISOC2, SLC50A1, CD63,
CEP41, RUSF1, CIART, SDHAF4, GPR180, PHKA1, RANGAP1, POGLUT1, LRRIQ3, PRSS8, TTC16, NT5C, STRA13, SANBR, FAM111B, MYL6B, GALT, MSH3, H2BC26, CLUHP3, CFAP36, POLR2G, PYROXD1, IFIH1, DHFR,
SP140L, GINM1, ZNF417, ODAD3, MPI, COG7, LOC100499489, RPL18, SNORD50B, DCP1B, FDX2, RRAS, NRDE2, AMACR, ING2, ENKUR, LOC100130950, CEP76, RNF31, SNORA71A, MMD, NLRP1, PNPLA4, TWF1, NDUFAF8,
GAS1, DDRGK1, SLC35D4, CPTP, RAB36, NDUFA3, TEX30, ANAPC1, FIG4, SNORD108, ZNF689, TICAM1, GINS4, MRPS11, NIPSNAP2, ZNF519, IMPACT, SLIT2, MIR19A, MIR4320, ERCC4, MIR4691, SARS2, ZNF778, ZNF354B,
S100A3, ELMO3, CHMP1B, PSMG3, SLC37A4, POC1A, CIDEB, CNNM3, TMEM134, CEP95, MIR1-2, SLC16A13, SLC16A4, FAM201A, MMS19, C1orf122, CUTC, POP5, AGBL3, FAM3A, ZNF224, CSTF2T, TOP1MT, NFKBID, ZNF593,
EIF2D, KCTD15, AARSD1, FAM8A1, H2AX, UROD, SH2B1, ZNF432, RWDD2B, SPAG8, IL13RA1, DKFZP434A062, MRPL9, RNASEK, PPIL6, WASHC5, CRY1, NCAPD3, FKBP9, GON7, ATP5MC1, PRXL2B, HPF1, SFXN4, ZNF706,
GPX4, SAYSD1, DUOX1, ACOX3, MYL6, NME7, C9orf43, GPX1, TECPR1, CDK19, RAPGEFL1, LOC100288748, LINC00339, SAT1, UNC45A, ZNF235, SF3B5, SNORD9, TMEM218, SLC12A9, RETREG2, SLC71A2, ZNF321P, RPS2, SNORA10,
H3C7, RNF103-CHMP3, RABL3, EDEM2, SNORA68, HTATSF1, MIR320A, TSPAN4, GSDMC, GEMIN6, DMAP1, CD320, H1-10, SPA17, C1orf56, ZNF222, DPY30, MTMR8, HIRIP3, TRAIP, APEH, PRELID1, BORCS6, ZNF658, FTL,
NLE1, GALNS, PLEKHA4, PPP2R5B, PAFAH2, BCKDK, LOC100507557, UQCR10, MIPEP, MIR4646, TOR2A, PCDHGC4, LXN, TREM2, LOXL1, H4C8, SNORA44, ACAA1, UBB, HECTD3, MOSPD1, FBN2, RBM38, TRMT112, CCDC7,
COQ4, HMOX1, TPRKB, GDF15, CXADR, SLC4A3, CRNDE, XAB2, ARL6IP5, TUBA1B, ECI1, RBKS, IBA57, HSPA1L, TMEM147, TRAPPC9, RPS26, LOC728323, XYLB, KRT17, BCAT1, AP3B2, KLK5, FAM161B, THYN1,
MIR589, RBSN, NSUN3, TMED9, ZNF175, MMACHC, FGGY, RBIS, IFT52, TMEM106C, EDRF1, DHRS1, RBBP4, ANAPC10, PPDPF, TMEM72-AS1, GPN2, ZNF252P-AS1, DBI, PCBP1, PFDN2, AKTIP, MIR4458, TMEM14A, CAMTA2,
TRMT10B, SNX6, DNAJC27, KMT5C, TRHDE, COMMD1, GUSBP1, CFL2, ZNF699, FOXD1, RGS19, MAP3K10, EID2B, AP1S2, ZNF468, ZNF510, SLC25A19, AURKAIP1, ITFG2, IVD, MAPKAP1, METTL15, MICAL1, LINC00652, SHMT1,
DBT, MED8, SLX1A, SETDB1, CCP110, MIR4747, SNORD15B, TMC7, SNORA7B, ANKRD42, ZNF773, DDX51, ZNHIT1, NELFB, DNPEP, MRPS17, GATD1, MIR561, LIMA1, UQCRC2, SP110, RNF214, NUDT16, FANCM, LRRC14,
PKD1, CCDC124, LAS1L, SHISA5, MNX1, MIR711, EVI2A, DCDC1, DDAH1, MCTS2, SSR4, CHST10, ZNF268, SRD5A3, ARMCX3, PCIF1, MIR1343, CCDC122, ZDBF2, PDCL3, GCAT, TTC23, ABITRAM, CFL1, ERAP1,
H2BC9, ZNF543, GPAM, ZNF70, ZDHHC24, CISD1, NABP2, GPD1L, POLR1H, MTMR11, HTR1B, RPS13, DND1, RPS25, IRX5, PRDX2, STBD1, CASKIN2, ARHGEF37, CDCA8, APEX1, CDK5RAP3, KRTCAP2, WDR73, MRPS24,
TRMT61A, GAS5, PPT1, TSPAN6, POLR2J3, COX7A1, ZNF724, HSF4, ZNF684, PARS2, RAB4B-EGLN2, SCARNA2, ATPAF2, ZNF248, SLC3A2, KARS1, AMN1, DNAJC9-AS1, TUBB2A, STRADA, AGK, ZNF136, PM20D2, TIPE1, PPCDC,
SCAND3, ZNF184, FZD7, NEK3, HCFC2, NMRAL1, MIR545, VAT1, KCTD5, ULK4, NWD1, COPS7B, FCHSD1, APOBEC3G, DOK4, SPATA24, CHPT1, SNORA52, ZNF44, TAF6, C3orf18, COA5, GTF2H2C, CNTD1, MBD4,
BCAS4, POLDIP2, SNORD101, DHX38, ATP5MK, OSR2, TIMP1, FBXO21, ADCK1, DGCR11, CENATAC, UBQLN4, NOG, AGPAT1, EXOSC10, ESRRA, HARS1, ZNF691, RPL22L1, IDUA, SNORD88A, LCA5, CBLC, THADA, STK11IP,
PLAGL2, PARP6, MPZL3, RAB4B, EPB41, TOR1A, ACTR3B, CDADC1, PTGR2, ZNF425, SZT2, C14orf93, TTC22, CCDC82, HAUS4, KLHL17, LRATD1, RPL23AP64, LOC93622, HOXC8, ZNF420, ZFAND2B, POLR3K, ZNF260, DNPH1,
PPP2R3B, ZNF345, CFAP52, FUBP1, RNF135, ANKRD36, TRIM21, TAF6L, DRAM1, CARD8-AS1, NQO2, LOC652276, USE1, SDR42E1, BRCC3, SMC2, BBS7, FGF11, LOC100630918, TULP3, SNORD77, RWDD4, CCDC138, HSD17B11, PTER,
ARRDC2, C18ORF21, IRAK4, PARP2, FTH1, TIGD2, C1RL-AS1, LOC100288637, LINC00273, MTA3, HCN3, MIR3609, ABCC5, GIN1, BEND6, CYSTM1, APOL6, DELE1, CHKB-CPT1B, RBAK-RBAKDN, SDCCAG8, ZNF85, SYDE2, MAN2B1, SNORA51,
MED24, UTP14C, ATOSA, RNU6ATAC, IRX4, ABHD14A, H6PD, SNORD110, SNORD88B, MOAP1, ACTG1, EIF2B1, MYG1, RPAP2, PTGS2, DUSP2, VAMP4, IGFBP4, ZNF546, PIP4K2C, DYNLT3, MRPL30, IFT56, LOC339874, ZNF625-ZNF20,
PLAUR, ADAMTS13, POU5F1P4, MPND, ZGRF1, PEX7, ARHGEF40, ZNF547, THG1L, SNORD49A, CROT, SLC2A11, SNORA5B, MAVS, MLLT11, RUVBL2, PRPF38A, EXOC7, SELENOW, SEPHS2, ACD, TTC21B, NDUFV1, SDHD, APLF,
HINFP, CAD, ADGRE5, PYROXD2, ALG6, ADAT2, IPMK, FLJ30679, ZCCHC4, PCYOX1L, PGM5P2, CDKL1, MORC2, RFT1, MRPL43, ZSWIM3, TAB1, RPLP2, HFE, ZNF550, THAP7-AS1, GNPDA1, NOP10, CITED4, MDH2,
NFKBIB, MAPDA, NGDN, ATP6V0A2, USP20, GLCE, STARD5, ZNF20, FMN1, CENPQ, COQ3, EXOG, LOC100132111, SYT8, PLPBP, CERS4, EPB41L4A-AS1, INTS4, VRK2, FAHD1, SORD, FKBP11, BBS12, CIT, COLGALT1,
CALML4, TOP3A, PKIA, DSN1, ABHD6, SHKBP1, ZNF211, DPH2, DOLK, LINC00467, PARP9, ARMH1, ACP6, MIR4519, PHF19, MXD1, ZNF37A, LOC641367, DUOXA1, MAGOHB, SAPCD2, ASPHD2, DUSP18, UBTD1, TIMM23,
SF3A3, ZNF775, ZMYM6, PPIB, RPL8, LOC642361, BMS1, MIR663B, C9orf78, TFIP11, LOC654342, ATP2C1, ACAD8, THNSL1, CCL20, RABEP2, RIT1, TOE1, FANCA, UBL7, SIRT6, ADAMTS7, CBS, LOC100506713, RMND5A,
EGR3, PPP2R5C, COPS7A, MIR20A, ZFYVE26, C18orf54, RPL18A, MIR553, MRPL45P2, SERTAD4-AS1, BTD, METTL18, MICOS13, SDHAP2, RFX3, KIZ, FAM241B, IVL, RHPN2, OMA1, RAB9B, ANKRD26, SMIM11, GPATCH4, NEK8,
DPP3, ATG9A, LRRC8E, ST6GALNAC2, SNORD41, RPP25L, CHLSN, E2F1, MIR374A, IGFBP6, ZNG1E, SCNN1G, ZNF225, ITGA1, ATP5PB, KCTD21, PDIK1L, ALDOA, DPH6, LOC441242, TM4SF1, BAD, MIR575, ZFP69B, LINC00696,
TK1, ORC2, ANXA2, BPNT1, GJB4, TDRKH, SUN2, MIR873, FAM220A, SNORA55, UBE2T, ACOT1, TMEM205, INPP5K, MRPL46, TCIRG1, VWA5A, KRT8, OTUD6B, KHK, APOBEC3B, ZNF667, ABHD12, FBXO2, HDAC8,
SRP14, WRAP73, TIMELESS, PTGR1, MFN1, PIGT, TARBP2, TSR1, ZNF512B, RPGR, ARRB2, HEATR6, DLAT, PLEKHG2, MIR4633, MOGS, TOMM6, DZANK1, NFKBIA, ATF7IP2, ZNG1B, TAFAZZIN, C11orf68, CDKL3, MIR19B1,
PCSK7, LOC100506023, ACTR6, RING1, RAD54L, SNORD58C, MLLT6, RPS5, MRPS7, PIH1D1, NEMP1, SLC39A6, ACTN3, KIAA0586, ZNF544, CSAD, PPP1R27, TST, RPL26, DYNLL1, DNM3, WDR18, MPST, CLN3, SULT1A1,
PGP, TXNDC17, ALG3, WDR90, RADX, LOC285074, EFHC1, PMF1, TM4SF19-DYNLT2B, MRPL34, SLC49A4, NSL1, RIN2, NPHP3-ACAD11, GADD45B, SHLD2, CNST, TMA7, GPRIN1, PLPP6, ZBED8L, HMG20B, GDAP1, TBCE, CC2D1A,
NCOA7, GYG1, ROGDI, CEP170, LAMTOR2, SMIM26, BEX4, RPAP3, PROSER3, ACAD10, ZSWIM4, TBC1D13, TRAPPC5, LZTFL1, INTS7, ELF2, BBS1, FKTN, RFTN1, FAM89B, TCEAL4, SNORA5C, ACP7, SLC27A4, TCHP,
EDN1, POLH, RPS16, PTGES2, COPG2, MED12, MIS18A, GPKOW, GTF2F1, CCNO, ANKRA2, RUNDC1, DHTKD1, PRR7, CALCOCO1, ACYP2, DDX28, CCDC8, NBPF15, ANKRD29, SUPT3H, ZNF487, CHAC1, GSAP, PHLDA1,
PRRG4, PRAF2, HDAC6, METTL25, NR1H2, TRIM47, ABCC3, LOC100270804, TSLIG1, PEX1, RPS20, MIR1238, APOBEC3F, TEKT4P2, MIR3192, TAF5L, SHMT2, POLR2L, NUF2, ALAD, S100A6, LOC439994, ZNF493, RNASEH2A, ZMYND12,
SNORD105B, C17orf58, NUP107, ZNF324, PCMTD2, NTHL1, ACTR8, IFT46, OSGEP, GAA, SLC25A14, ZNF112, NDUFA12, SNORD102, BCAM, ELP2, ZNF614, ST6GALNAC6, CNTNAP3B, EXTL2, RHOT1, TOPBP1, FUT4, TXNL1, SNX10,
GPR146, LDOC1, CCDC61, SLC10A7, ZNF808, IFTAP, SERPINE1, ANKRD30BL, OGG1, SNORA80B, ZNF252P, FRA10AC1, LCA5L, SNORD55, ABCA5, MAPK8IP3, KRT15, ZNF138, COQ6, ABT1, ZNF470, RPUSD3, ULBP3, PROX1, ARMC12,
OTUB2, COQ7, OSTM1, PELO, ZNF182, C1GALT1C1, BCS1L, MIR3130-2, H3C10, PLGRKT, RPL26L1, MIRLET7A1, TP53I13, PER1, PAXIP1, MIR4269, MIR3180-4, RAB24, NAP1L5, HSPA8, PHF23, ALG12, H2BC5, RNASE7, LOC202181,
RASL11B, H2BC10, IFI16, PUS1, DPH3, H2BC17, OVOL1, BABAM2, LOC100506083, CPPED1, SNORD46, PVR, EMC10, EDEM3, NDUFB4, THOC6, SLC45A3, TOB2P1, PNPO, SEMA4F, RFC5, KRT6A, PAF1, MIR3180-2, HIBADH,
ZFP82, DOCK10, TRMT2B, PIGU, RTL8A, DRAP1, IDH3B, ZNF774, RNF125, ADCK2, MZT2A, ACP2, SLC38A12, FAIM, TMEM158, DGCR5, GLTPD2, USP30, LEKR1, DOK1, MAP3K5, SLC35G1, MORN4, PRPF6, SUGP1,
TMEM268, MPHOSPH10, GLUD1, ZNF557, C10orf88, EXO5, SIMC1, H3-3B, SMCR8, VMA12, TMEM101, BORCS8-MEF2B, SPACA6, ZNF324B, ALG14, ANKZF1, FN3KRP, ELAC1, SNORD86, GCH1, TATDN3, HMGCL, ZNF823, MTERF2, OSGIN1,
TPGS1, WIPF2, LYAR, PMS2P5, PCDHGB5, HECTD2, DNAJC9, MIR200B, FAABTP, PHB2, WFS1, RMND5B, DBF4B, LETMD1, SLC9A9, DSTYK, IFFO1, RAD51C, FAM76A, MTCP1, PEX11B, PPIL2, UBTF, WRAP53, MIR339,
TSTD1, XDH, GOLGA1, AOPEP, GEMIN2, PPP1R26, BMP2, RAB40B, SLC9A6, WDR45, RPL14, NOL3, SDHC, NBPF3, SPRYD3, THEM6, LOH12CR2, DYRK1B, RAD51B, NSMCE1, PTAFR, ADHFE1, SLC38A7, C1orf50, SPOUT1,
RPS6KA5, NR1H3, GADD45A, SLC25A5, CWC15, COX7C, IKZF2, SNORA6, ARHGAP27, HEBP1, HDDC3, SPAG7, NHP2, DYNC2I2, STXBP4, PDCD2L, TPT1, TOB1, STXBP2, MARF1, EEPD1, ZWINT, PLAT, CCDC134, PEX5,
SNORD21, KIAA0753, MIR4647, SNORD26, ZNF300, MSRB2, TCAIM, MIR330, TAS2R19, ABHD14B, ATAD3A, MIR3189, CAMKMT, CDK11B, BLOC1S5, TIMMDC1, SNORD35B, LRRC41, SYF2, CSRP2, LOC100630923, IQGAP3, RBM45, FIS1, SNORD42B,
BBC3, FGFBP3, ZEB1, ZNF226, CFAP210, SNORD48, AGA, ALKBH3, FAM86DP, IDNK, KATNB1, ETAA1, IARS2, MRTO4, ANKRD18A, OPRL1, TIMM29, LMBR1L, TMSB4X, B3GNT3, TYMSOS, DDX59, NDUFS8, NDRG3, LOC389247,
SNRPD2, ZC3HC1, METTL2A, STX5, MIR1908, VAMP8, RABL2B, CIAO3, EEF2KMT, FBXO25, ASL, ACOX1, SCYL1, RTCA, LRRC46, HYAL3, ZNF585B, ZNF581, SLC9A8, LOC100379224, MITD1, HES2, ACOT8, FANCD2, CASP8
